Organism: Drosophila melanogaster
Source: Gene Ontology annotations
Aspect: molecular function
Evidence codes: IDA direct assay

Genes annotated directly (1):
- Gcna (Germ cell nuclear acidic peptidase): enables, IDA PMID:31839537

GO term: MCM complex binding
Binding to an MCM complex.
Identifier: GO:1904931
Synonyms: mini-chromosome maintenance complex binding
Parent terms: is a protein-containing complex binding
